germ cell physiology variant
Caenorhabditis elegans, WormBase phenotype annotations

Animals exhibit variations in any physical or chemical process required for the germ cell to carry out its normal functions or activities or be able to perceive and respond to cues, compared to control animals.

Identifier: WBPhenotype:0000987
Parent terms: is a cell physiology phenotype
Child terms with annotated genes: sperm nonmotile (6); germ cell ionizing radiation response variant (75); germline mortal (10); spermatocyte meiosis variant (10); oocyte physiology variant (736); sperm pseudopod physiology variant (3)
Further genes annotated only to more specific terms: 824

Genes whose perturbation gives this phenotype (3):
- eri-1 (3'-5' exonuclease eri-1): (allele) WBPaper00035246
- rrf-3 (RNA-directed RNA polymerase): (allele) WBPaper00035246
- spe-8 (Spermatocyte protein spe-8): (allele) WB:WBVar00087754
